Diamond-Blackfan anemia 4
Mus musculus, Alliance of Genome Resources disease annotations

A Diamond-Blackfan anemia that has material basis in heterozygous mutation in the RPS17 gene on chromosome 15q25.2.

Identifier: DOID:0111890
Synonyms: DBA4; RPS17-related Diamond-Blackfan anemia
Parent terms: is a autosomal dominant disease; is a Diamond-Blackfan anemia
Evidence codes: IEA electronic annotation

Associated genes (1):
- Rps17 (ribosomal protein S17): implicated via orthology, IEA based on RPS17 (Hsa)
